Organism: Caenorhabditis elegans
Source: WormEnrichr library Coexpression Predicted GO Biological Process 2018
Set type: genes predicted for the term from their co-expression with genes already linked to it

Genes (130):
hrde-1, C01F1.6, snt-2, pde-2, clk-2, ida-1, ncr-1, npr-14, tbc-14, iars-1, sqv-1, dop-2, D2030.2, qns-1, scrm-1, odr-8, msh-6, lpin-1, rde-1, eat-4, egl-10, trpp-8, F26F2.7, ttc-7, mboa-2,
gcy-28, rrf-3, tbc-9, pdfr-1, haf-2, acr-5, hsp-90, unc-11, egl-8, tbc-8, mgl-2, uba-1, unc-26, phkb-1, cars-1, phka-1, dagl-2, F46F11.1, clh-6, acly-2, farl-11, dkf-2, egl-4, xpf-1, mgl-3,
rme-8, unc-16, mtm-6, rimb-1, pgm-1, nmy-2, pifk-1A, pigk-1, psme-4, ncx-4, pod-2, pygl-1, slfl-5, pmr-1, mlst-8, mak-1, unc-14, tat-3, mars-1, tars-1, vha-7, rabx-5, acy-4, atl-1, pkc-1,
mnk-1, lin-41, gmps-1, T04A8.7, cogc-3, elli-1, lars-1, eat-6, nca-2, daf-5, iars-2, zyg-9, trk-1, hipr-1, wrn-1, vps-54, syx-18, qui-1, R05D3.12, ikke-1, K11H12.9, marc-6, aak-1, prmt-5, T09F3.2,
vps-51, ser-3, catp-6, ric-7, psd-1, ubr-1, pitr-1, vps-11, rme-2, ints-1, lgc-56, F54C9.7, lst-4, fln-1, tbcd-1, T05H10.1, ocrl-1, skn-1, unc-2, efa-6, pad-1, alkb-8, nsf-1, Y54E10A.11, cyld-1,
sart-3, F44E7.4, chc-1, vps-35, daf-2

Set: glycerophospholipid metabolic process (GO:0006650)
